abnormal epithelium morphology
Xenopus laevis, Xenbase phenotype annotations

Any unspecified morphological anomaly of the epithelium, such as, for example, abnormal shape or colour.

Identifier: XPO:0101824
Synonyms: abnormal morphology of epithelium

Genes whose perturbation gives this phenotype (2):
- krasl.L (KRAS proto-oncogene, GTPase like L homeolog): mRNA injection PMID:34111402
- krasl.S (KRAS proto-oncogene, GTPase like S homeolog): mRNA injection PMID:34111402
